GO term: negative regulation of smoothened signaling pathway
Species: Sus scrofa
Database: Gene Ontology annotations
Description: Any process that stops, prevents, or reduces the frequency, rate or extent of smoothened signaling.
Identifier: GO:0045879
Synonyms: down regulation of smoothened signaling pathway; down-regulation of smoothened signaling pathway; downregulation of smoothened signaling pathway; negative regulation of hedgehog signaling pathway; negative regulation of hh signaling pathway; negative regulation of smoothened signalling pathway
Parent terms: is a regulation of smoothened signaling pathway; is a negative regulation of signal transduction
Regulates: negatively regulates smoothened signaling pathway
Aspect: biological process
Evidence codes: IBA biological aspect of ancestor; IEA electronic annotation

Genes annotated directly (3):
- MOSMO (modulator of smoothened): involved in, IBA; IEA
- PTCH2 (patched 2): involved in, IBA; IEA
- SUFU (SUFU negative regulator of hedgehog signaling): involved in, IBA; IEA

Genes annotated directly: involved in, IEA (11):
BTRC RAB23 VCP TULP3 GPR161 HERC4 RACK1 GLIS2 NCOA2 GLI3 KCTD6
